Peripheral Neuropathy
Homo sapiens, DisGeNET, all sources

UMLS: C0031117
Class: Disease or Syndrome

Score 0.1 to 0.3 (24):
ARTN LTC4S TLR3 TYMP LMNA NEFL PMP2 ABCC6 KIF1A BRAF CHRNG COX6A1 GJB1 PMP22 PEX5 TPI1 TTR PEX11B DNAJB5 QRICH1 ATAD3A SPTLC3 IARS2 NGLY1

Score below 0.1, mostly text-mined (327):
MFN2, HSPB1, TNF, CEP72, BDNF, DNM2, GJB3, LY6E, MPZ, NFE2L2, ABCB1, PRNP, ATXN2, TRPV1, AIFM1, SPTLC1, SARM1, TRPV4, APOE, CYP3A5, FXN, GABPA, GPT, HARS1, HMGB1,
IL10, MMP9, MTM1, NGF, PLP1, POLG, PRPS1, VEGFA, YARS1, FIG4, SLC12A6, HDAC6, KIF1B, SACS, APTX, ACTG1, AFP, AKR1B1, AIRE, CAV3, MAPK14, CSF2, CYP2C8, ACE, EGFR,
GARS1, GFAP, GFER, GSTP1, HFE, HGF, IFNG, IGF1, IL6, ITIH4, KIF5A, LAMC2, ATXN3, PIK3CA, PIK3CB, PIK3CD, PIK3CG, PMM2, PRKCA, PRKCB, REN, S100B, ST3GAL4, SLC22A4, ZBTB17,
KMT2D, MTMR2, LITAF, ARHGEF10, NAMPT, SIGMAR1, AKR1A1, NDRG1, SETX, HSPB8, REEP1, MYH14, SPG11, SBF2, PRRT2, SERPINA3, AARS1, ACTB, ACTG2, AGRP, ALB, ABCD1, ALOX15, ANK1, FAS,
ARSA, BMP7, CAPG, CCNH, MS4A1, CD86, TNFRSF8, CD59, LTB4R, CNR2, CRK, CRP, CSF1R, CSF3, CST3, CCN2, CTLA4, CTNNB1, CTSS, CX3CR1, CYP2E1, CYP3A4, CYP17A1, DAG1, DDIT3,
DES, DLG4, DYNC1I1, EGR2, CTTN, ENO2, EPO, F2RL1, FAAH, PTK2B, FAP, FGF2, FGF14, FOLR1, GCG, GHSR, GLA, GLP1R, PRLHR, GPX1, GRIN1, GRIN2A, GRIN2B, CXCL1, GSK3B,
GSTM1, GSTT1, HADHA, HINT1, HMBS, HSPB2, IFRD1, IGFALS, IGHMBP2, IL1B, IL1RN, IL2, IL4, CXCL8, CXCR1, IL9, CXCR2, INS, KARS1, KDR, LAMA2, LDLR, LEP, LRP1, LYZ,
SMAD3, MAG, MAP1B, MAP4, MAPT, MPO, MPV17, MT-ATP6, MT-CYB, MTHFR, MT-ND2, MT-ND5, MTR, MYD88, MYO5A, NAIP, NCAM1, NGFR, NOS1, NOTCH1, OPA1, P2RX3, PRKN, PDK3, PGR,
ABCB4, POU3F1, MAPK1, PRPH, PRTN3, PSMB1, PTEN, PTK2, PTPN13, RARRES2, SBF1, ATXN1, ATXN7, SCN2A, SCN4A, SCN9A, CCL4, SLC22A5, SOD1, SOX10, SOX11, SPAST, SPR, STK11, SURF1,
TACR1, TCF4, TCN2, TGFB1, THAS, THBD, TP53, TYMS, VCP, XPA, RAB7A, AIMP2, CUL4B, ELP1, CST7, NR1I2, EIF2B5, HSPB3, TRPA1, GRAP2, FHL5, MYOT, SPTLC2, MAD2L1BP, ABCG1,
LRIG2, DCLRE1A, SCO2, TSFM, TFG, TUBB3, SEMA4D, FBLN5, AHSA1, AVIL, RAI1, SEPTIN9, IMMT, ACOT7, RAB3GAP1, RPIA, NMNAT2, MCF2L2, RHOBTB2, AGTPBP1, TRIM2, HARS2, FBXO7, RNF19A, POLDIP2,
KIFBP, FGF21, DBNL, CD274, SOX8, DHH, ATL1, CRBN, PTRH2, TREM2, GDAP1, KRT20, ANO10, SLC47A1, MEG3, NLRP2, SEPTIN3, MFF, SCYL1, EP400, PRX, VSIR, INF2, EBF2, WNK1,
SH3TC2, EHMT1, TUBB1, DGAT2, SLC25A46, MTRFR, SCA18, CYP2U1, FGD4, NIPA1, CPT1C, TCHHL1, SLCO6A1, NRG4, EPGN, LAMA1, ACTBL2, GSTK1, MIR146A, MIR29A, POTEKP, MIR381, POTEM, D2HGDH, SPG36,
ZGLP1, GJE1
